Relations of Homo sapiens PAG1 in MSigDB transcription factor motif sets, through Pathway Commons

PAG1 has its expression controlled by FOXA1; FOXO4; NF1; SOX5; SOX9; STAT5A; TEF.